GO term: histone mRNA stem-loop binding complex
Species: Homo sapiens
Database: Gene Ontology annotations
Description: A protein-containing complex composed of a stem-loop binding protein (in most species SLBP) and its interacting partner (SLIP1 or MIF4GD in most species) that binds to the histone mRNA (hmRNA) 3-prime-stem-loop structure. Facilitates hmRNA translation initiation and may also be involved in its processing and nuclear export.
Identifier: GO:0062073
Parent terms: is a protein-containing complex; part of cytoplasm
Aspect: cellular component
Evidence codes: IEA electronic annotation; IPI physical interaction

Genes annotated directly (2):
- MIF4GD (MIF4G domain containing): part of, IPI PMID:23286197; IEA
- SLBP (stem-loop histone mRNA binding protein): part of, IPI PMID:23286197
